Organism: Danio rerio
Source: ZFIN single-gene phenotypes, by affected structure or process
Aspect: biological process

Genes whose perturbation gives this phenotype (1):
- ccsapb (centriole, cilia and spindle associated protein b): (increased occurrence) AB + MO1-ccsapb + MO4-tp53 ZDB-PUB-120412-14

Phenotype: induction of programmed cell death
A process which directly activates any of the steps required for programmed cell death.
Identifier: GO:0012502
Parent terms: is a positive regulation of programmed cell death
